Organism: Rattus norvegicus
Source: Gene Ontology annotations
Aspect: biological process
Evidence codes: IDA direct assay; IEA electronic annotation; IEP expression pattern; IMP mutant phenotype; ISO sequence orthology; ISS sequence or structural similarity

Genes annotated directly (86):
- Adrb2 (adrenoceptor beta 2): involved in, IEP PMID:8855951
- Afp (alpha-fetoprotein): involved in, IEP PMID:2460696
- Alas2 (5'-aminolevulinate synthase 2): involved in, IEP PMID:6895999
- Angpt1 (angiopoietin 1): involved in, IEP PMID:11549276
- Ar (androgen receptor): involved in, IEP PMID:2598758
- Atp2a3 (ATPase sarcoplasmic/endoplasmic reticulum Ca2+ transporting 3): involved in, IEP PMID:11032760
- Aurka (aurora kinase A): acts upstream of or within, ISO
- Bcl2 (BCL2, apoptosis regulator): involved in, IEP PMID:21503946
- Ca3 (carbonic anhydrase 3): involved in, IDA PMID:19639563
- Ccnd1 (cyclin D1): acts upstream of or within, ISO
- Cdk2 (cyclin dependent kinase 2): involved in, IEP PMID:15696186; IEP PMID:16534847
- Cebpb (CCAAT/enhancer binding protein beta): involved in, ISS; IEA; ISO
- Cftr (CF transmembrane conductance regulator): involved in, IEP PMID:1378998
- Cldn1 (claudin 1): involved in, IEP PMID:15826721
- Cpb2 (carboxypeptidase B2): involved in, IEP PMID:19386599
- Cpt1a (carnitine palmitoyltransferase 1A): involved in, IEP PMID:31953200
- Csnk2a1 (casein kinase 2 alpha 1): involved in, IEP PMID:8573159
- Csnk2a2 (casein kinase 2 alpha 2): involved in, IEP PMID:8573159
- Csnk2b (casein kinase 2 beta): involved in, IEP PMID:8573159
- Egfr (epidermal growth factor receptor): involved in, IMP PMID:20395437; IEP PMID:2401457
- Ezh1 (enhancer of zeste 1 polycomb repressive complex 2 subunit): acts upstream of or within, ISO | involved in, IEA
- Ezh2 (enhancer of zeste 2 polycomb repressive complex 2 subunit): acts upstream of or within, ISO | involved in, IEA
- Fas (Fas cell surface death receptor): involved in, IEP PMID:10632538
- Fga (fibrinogen alpha chain): involved in, IEP PMID:3817019
- Flt1 (Fms related receptor tyrosine kinase 1): involved in, IEP PMID:16162160
- Flt3 (Fms related receptor tyrosine kinase 3): involved in, IEP PMID:18031378
- Gfer: involved in, IMP PMID:24880092
- Ggt1 (gamma-glutamyltransferase 1): involved in, IEP PMID:10934156
- Gli1 (GLI family zinc finger 1): acts upstream of or within, ISO | involved in, IEP PMID:22024090; IEP PMID:22790641
- Gli3 (GLI family zinc finger 3): involved in, IEP PMID:22024090
- Gucd1 (guanylyl cyclase domain containing 1): involved in, IEP PMID:24743017
- Hamp (hepcidin antimicrobial peptide): involved in, IEP PMID:22364558
- Hfe (homeostatic iron regulator): involved in, IEP PMID:22364558
- Hgf (hepatocyte growth factor): involved in, IEP PMID:19638569
- Hmox1 (heme oxygenase 1): involved in, IMP PMID:24815159
- Hsd3b7 (hydroxy-delta-5-steroid dehydrogenase, 3 beta- and steroid delta-isomerase 7): involved in, IEP PMID:16081591
- Ihh (Indian hedgehog signaling molecule): involved in, IEP PMID:22024090
- Il10 (interleukin 10): involved in, IEP PMID:11813605
- Il18 (interleukin 18): involved in, IEP PMID:24412291
- Il6 (interleukin 6): involved in, IEP PMID:28358702; ISS; IEA; ISO
- Insr (insulin receptor): involved in, IEP PMID:23633480
- Itpr1 (inositol 1,4,5-trisphosphate receptor, type 1): involved in, IMP PMID:24814243
- Klkb1 (kallikrein B1): involved in, IEP PMID:9869390
- Myc (MYC proto-oncogene, bHLH transcription factor): involved in, IEP PMID:3335218
- Nfkbia (NFKB inhibitor alpha): involved in, IEP PMID:24446557
- Npm1 (nucleophosmin 1): involved in, IEP PMID:14635188
- Nucleolin (nucleolin multifunctional protein): involved in, IEP PMID:7490256
- Pcna (proliferating cell nuclear antigen): involved in, IEP PMID:7906221
- Pnpt1 (polyribonucleotide nucleotidyltransferase 1): involved in, IEP PMID:191106
- Pou2f1 (POU class 2 homeobox 1): involved in, IEP PMID:1841628
- Prmt1 (protein arginine methyltransferase 1): involved in, IEP PMID:15837430
- Prmt5 (protein arginine methyltransferase 5): involved in, IEP PMID:15837430
- Ptch1 (patched 1): involved in, IEP PMID:22024090
- Ptpn3 (protein tyrosine phosphatase, non-receptor type 3): involved in, IEP PMID:7591957
- Rap1a (RAP1A, member of RAS oncogene family): involved in, IEP PMID:9015365
- Rapgef3 (Rap guanine nucleotide exchange factor 3): involved in, IEP PMID:22227930
- Reg1a (regenerating family member 1 alpha): involved in, IEP PMID:19284990
- Rgn (regucalcin): involved in, IEP PMID:7759556
- Rpl10 (ribosomal protein L10): involved in, IEP PMID:6121318
- Rpl13 (ribosomal protein L13): involved in, IEP PMID:6121318
- Rpl18 (ribosomal protein L18): involved in, IEP PMID:6121318
- Rpl19 (ribosomal protein L19): involved in, IEP PMID:6121318
- Rpl32 (ribosomal protein L32): involved in, IEP PMID:6121318
- Rpl7 (ribosomal protein L7): involved in, IEP PMID:6121318
- Rps15 (ribosomal protein S15): involved in, IEP PMID:2829897
- Rps16 (ribosomal protein S16): involved in, IEP PMID:6121318
- Rps24 (ribosomal protein S24): involved in, IEP PMID:7612009
- Serpina10 (serpin family A member 10): involved in, IEP PMID:8670294
- Shh (sonic hedgehog signaling molecule): involved in, IEP PMID:22790641
- Slc22a21 (solute carrier family 22 (organic cation transporter), member 21): involved in, IEA
- Slc22a4 (solute carrier family 22 member 4): involved in, IEP PMID:16343078; IEA
- Slc22a5 (solute carrier family 22 member 5): involved in, IEP PMID:16343078; IEA
- Slc7a5 (solute carrier family 7 member 5): involved in, IEP PMID:9882595
- Slco1a5 (solute carrier organic anion transporter family, member 1A5): involved in, IEP PMID:16343078
- Slco1a6 (solute carrier organic anion transporter family, member 1a6): involved in, IEP PMID:16343078
- Srsf1 (serine and arginine rich splicing factor 1): involved in, IEP PMID:23633480
- Srsf5 (serine and arginine rich splicing factor 5): involved in, IEP PMID:7686911
- Sulf2 (sulfatase 2): acts upstream of or within, ISO
- Tat (tyrosine aminotransferase): involved in, IEP PMID:6104605
- Tgfb1 (transforming growth factor, beta 1): involved in, IEP PMID:25862490
- Tnf (tumor necrosis factor): involved in, IEP PMID:28358702; IEP PMID:9178702
- Tyms (thymidylate synthetase): involved in, IEP PMID:2707640
- Ucp2 (uncoupling protein 2): involved in, IEP PMID:19104935
- Vtn (vitronectin): involved in, IDA PMID:10988248
- Vwf (von Willebrand factor): involved in, IEP PMID:12217600
- Wdr35 (WD repeat domain 35): involved in, IEP PMID:18472094

GO term: liver regeneration
The regrowth of lost or destroyed liver.
Identifier: GO:0097421
Parent terms: is a liver development; is a animal organ regeneration
